Gene list: abnormal circulating interleukin-18 level
Species: Mus musculus (genes given as human orthologs)
Database: Harmonizome dataset MPO Gene-Phenotype Associations
Description: anomaly in the amount in the blood of a cytokine which enhances the cytotoxic activity of NK cells and cytotoxic T-cells and appears to play a role both as neuroimmunomodulator and in the induction of mucosal immunity (Mammalian Phenotype Ontology, MP_0008634)
Link: http://www.informatics.jax.org/searches/Phat.cgi?id=MP:0008634
Set type: phenotype
Association: gene-phenotype associations from phenotyping studies of knockout mice
Measurement: association by various assays depending on phenotype

Genes (13):
AIM2 CASP12 CASP4 CTSE F2RL1 GBP5 IL18 IL1R1 KRT1 NLRP3 NLRP6 PRF1 PYCARD
